Organism: Homo sapiens
Source: Harmonizome dataset GWASdb SNP-Phenotype Associations
Set type: phenotype
Association: gene-phenotype associations by manual GWAS curation
Measurement: genetic association by data aggregation from genome-wide association and other genetic association studies

Genes (376):
HLA-DRA, IL23R, STAT4, TSBP1, LPP, ATG16L1, NOTCH4, TNXB, BLTP1, OTUD3, ATXN2, ITGAM, ERBB3, HLA-DPA1, BAG6, TAP2, MCCD1, CARINH, HLA-F-AS1, EHMT2, CLEC16A, HLA-DMB, C2, NAA25, CD58,
NKX2-3, ETS1, CTSH, HLA-DQA2, HLA-DQB2, HLA-DRB4, IL13, EVI5, TAGAP, ZGPAT, CFB, TRAF1, TNFRSF1A, TNFSF14, AHI1, TNPO3, LACC1, BTNL2, PUS10, TNIP1, HLA-DQA1, TNFAIP3, GSDMB, CEP43, MST1,
MMEL1, BACH2, GLIS3, ANKRD55, CD86, SIRPG, IL2RA, HLA-DMA, CCR6, CD69, IFIH1, PRKD2, CYP24A1, METTL1, CDSN, PSORS1C1, POU5F1, CTLA4, LDAH, CBLB, SP140, STAT3, PTPN2, TNFSF15, TCF19,
KIF1B, SLC30A7, BANK1, RNF5, BRD2, NCOA5, SPRED2, PPT2, CDKAL1, ZMIZ1, STAT2, LOC100506459, ITLN1, JAZF1, MSRA, LOC100507258, AGAP2, HORMAD2, ATXN2L, INAVA, SBNO2, EIF2AK4, DHX16, ICOSLG, AGER,
CD247, TIMMDC1, MALT1, CA13, CD6, IGF2, PHRF1, DKKL1, MAPK1, ZNF767P, SKAP2, ICOS, RNASEL, HLA-DPB1, BDH1, PXK, PLEK, LTBP1, PVT1, ARHGAP31, CD40, SPATA2, CLECL1, MPV17L2, CD226,
MERTK, LARGE1, WDFY4, C6orf15, ADAD1, BATF, IL7R, CIMAP1B, UBASH3A, SLC15A2, CTNNA3, SGCZ, SLC66A1LP, MLANA, ZFP90, LOC100506047, SLC44A4, IL17REL, MACIR, FAM107A, HLA-F, RPS6KB1, KCNMA1, MANBA, ZBTB46,
SOX5, PRRC2A, HSPA1L, WHR1, EPS15L1, MGAT5, SKIC2, HCG22, PRKRA, HACE1, SPEF2, LOC100294145, NELFE, SAE1, AK5, SUMF1, MSH5, MPHOSPH9, TMEM39A, MYNN, SNHG28, CLSTN2, SYK, ZNF433, VAV2,
ARHGEF10, GRB10, KIF21B, PVR, GPC5, TRIM31, KANK1, MUCL3, NDFIP1, CSMD1, PDZRN4, LINC01551, ASAP1, LEKR1, DNAJB11, RAPGEF5, RELN, RPL5, FCRL3, RREB1, NRXN1, MOG, C1GALT1, TRIM2, NLRP11,
EGFL6, CHST12, PLCL2, ALPK2, CARMIL1, SLC24A3, TIAM1, TOGARAM2, TLL1, PCSK5, AXDND1, YWHAG, MET, OPCML, TG, KPNB1, NCKAP5, IL12A, LOC100506023, GPR75-ASB3, VTI1A, POPDC3, SAMD12, POU2F3, FHIT,
DDX39B, HSDL1, IMMP2L, ETV6, CDH18, PCDH7, DYSF, DIPK1A, ELMO1, ERBB4, PHACTR2, HS6ST3, TRIM10, HDAC9, SDCBP2, NXN, TBC1D4, CLDN14, RNF213, PARD3B, TNKS, SMAD3, EFNA5, APBB1IP, MCTP2,
CNDP2, GRM7, DGKQ, DPPA2, PKIA, HEMK1, RBMS3, CCHCR1, MAML3, CYFIP1, NKAIN2, GATC, ALDH1A2, EVA1A, HSD17B2, CD300A, ZNF423, NSD1, CASK, COL27A1, SLIT3, NPHS2, DENND1A, ERG, TGFBR3,
LRRC4C, PSORS1C2, ANKRD26P3, GRIK1, NRG1, GALNT17, CTNND2, STX8, E2F5, MAGEB10, TNP2, RBFOX1, TRAPPC9, LOC388210, ST6GALNAC3, CACNA2D1, CPVL, MUC22, PTCHD1-AS, CPE, KSR2, ARHGEF12, CADM2, MUC21, SYN3,
ZBTB20, CRACD, CPNE4, AACS, RIN2, BABAM2, ARHGEF3, TRIM26, ASB3, APOM, DNAAF4, A2ML1, PLXNA2, CNTN6, ROBO2, OSBP2, NCF4, IL6, EPHA6, SFSWAP, LOC158435, RPS6KA1, ARHGAP17, PPP3CA, ZFP69,
IL7, RAB3B, HNRNPLL, RRP1B, ALK, ARMC9, GFI1, AGBL1, KDM4C, TSPAN16, IRAK2, GRIK4, GIMAP1-GIMAP5, DSCAML1, NOL10, TENM4, CENPM, AGPAT1, CHODL, RSPO2, NPAS3, C1QB, SUSD3, DOCK2, SORBS2,
CADPS2, FBXO32, USP8, HPGDS, DNM3, LRRK1, UNC5B, PTGER3, CTNNA2, ICAM3, PDZD2, CDH11, TTYH2, IL12RB2, COL25A1, HAPLN1, PAK5, TAFA1, MXD1, HDGFL3, DIAPH1, CYB5B, LOC440600, KLRB1, DSCAM,
STK39

Gene set: abnormality of the upper arm
Link: http://jjwanglab.org/gwasdb/gwasdb2/gwasdb2/go_trait/HP:0001454
